Phenotype: segment polarity determination
Species: Danio rerio
Database: ZFIN single-gene phenotypes, by affected structure or process
Description: Division of the 14 parasegments of the embryo into anterior and posterior compartments; exemplified by the actions of the segment polarity gene products.
Identifier: GO:0007367
Parent terms: is a periodic partitioning
Aspect: biological process

Genes whose perturbation gives this phenotype (1):
- ripply1 (ripply transcriptional repressor 1): (disrupted) TL + MO1-ripply1 ZDB-PUB-051214-10
